embryonic Malpighian tubule
Drosophila melanogaster, Alliance of Genome Resources curated wild-type expression

Malpighian tubule of the embryo. By mid-embryogenesis when cell division ceases, a phase of tubule elongation starts, and the number of cells surrounding the lumen decreases from 6 to 10 to only 2.

Identifier: FBbt:00005634
Parent terms: is a Malpighian tubule
Child terms with annotated genes: embryonic posterior Malpighian tubule (2); embryonic anterior Malpighian tubule (3); embryonic Malpighian tubule segment (35); embryonic specialized Malpighian tubule cell (22)

Genes expressed here (340):
- Acbp1: (embryonic stage 15, RNA in situ); (embryonic stage 16, RNA in situ); 2 more
- Acox57D-p: (embryonic stage 14, RNA in situ); (embryonic stage 16, RNA in situ); 2 more
- ACXD (Adenylyl cyclase X D): (embryonic stage 16, RNA in situ); (embryonic stage 13, RNA in situ); 2 more
- Ahcy: (embryonic stage 14, RNA in situ); (embryonic stage 15, RNA in situ); 2 more
- AOX1: (embryonic stage 14, RNA in situ); (embryonic stage 15, RNA in situ); 2 more
- Aps: (embryonic stage 16, RNA in situ); (embryonic stage 13, RNA in situ); 2 more
- ath: (embryonic stage 13, RNA in situ); (embryonic stage 15, RNA in situ); 2 more
- ATP8A: (embryonic stage 13, RNA in situ); (embryonic stage 14, RNA in situ); 2 more
- ATPsynF (ATP synthase, subunit F): (embryonic stage 14, RNA in situ); (embryonic stage 16, RNA in situ); 2 more
- ATPsynG: (embryonic stage 15, RNA in situ); (embryonic stage 14, RNA in situ); 2 more
- ATPsynO: (embryonic stage 16, RNA in situ); (embryonic stage 14, RNA in situ); 2 more
- babos: (embryonic stage 15, RNA in situ); (embryonic stage 16, RNA in situ); 2 more
- boi: (embryonic stage 16, RNA in situ); (embryonic stage 15, RNA in situ); 2 more
- bou: (embryonic stage 13, RNA in situ); (embryonic stage 15, RNA in situ); 2 more
- Bsg: (embryonic stage 14, RNA in situ); (embryonic stage 13, RNA in situ); 2 more
- btsz (bitesize): (embryonic stage 13, RNA in situ); (embryonic stage 14, RNA in situ); 2 more
- bw: (embryonic stage 13, RNA in situ); (embryonic stage 15, RNA in situ); 2 more
- byn: (embryonic stage, in situ reporter) PMID:12814552
- cad: (embryonic stage 14, RNA in situ); (embryonic stage 16, RNA in situ); 2 more
- Camta: (embryonic stage 13, RNA in situ); (embryonic stage 14, RNA in situ); 2 more
- CanB2: (embryonic stage 14, RNA in situ); (embryonic stage 16, RNA in situ); 2 more
- Cat (Catalase): (embryonic stage 13, RNA in situ); (embryonic stage 14, RNA in situ); 2 more
- ccb: (embryonic stage 17, in situ reporter) PMID:24605774
- CCT3: (embryonic stage 15, RNA in situ); (embryonic stage 14, RNA in situ); 2 more
- CCT6: (embryonic stage 16, RNA in situ); (embryonic stage 14, RNA in situ); 2 more
- CCT8: (embryonic stage 15, RNA in situ); (embryonic stage 16, RNA in situ); 2 more
- Cdc42: (embryonic stage 16, RNA in situ); (embryonic stage 14, RNA in situ); 2 more
- Cdk2: (embryonic stage 14, RNA in situ); (embryonic stage 16, RNA in situ); 2 more
- CG10086: (embryonic stage 14, RNA in situ); (embryonic stage 16, RNA in situ); 2 more
- CG10638 (uncharacterized protein): (embryonic stage 13, RNA in situ); (embryonic stage 15, RNA in situ); 2 more
- CG10660: (embryonic stage 15, RNA in situ); (embryonic stage 16, RNA in situ); 2 more
- CG11089: (embryonic stage 15, RNA in situ); (embryonic stage 14, RNA in situ); 2 more
- CG11134: (embryonic stage 15, RNA in situ); (embryonic stage 16, RNA in situ); 2 more
- CG11241: (embryonic stage 15, RNA in situ); (embryonic stage 16, RNA in situ); 2 more
- CG11267: (embryonic stage 13, RNA in situ); (embryonic stage 14, RNA in situ); 2 more
- CG1146: (embryonic stage 15, RNA in situ); (embryonic stage 13, RNA in situ); 2 more
- CG11537: (embryonic stage 16, RNA in situ); (embryonic stage 14, RNA in situ); 2 more
- CG11771: (embryonic stage 14, RNA in situ); (embryonic stage 16, RNA in situ); 2 more
- CG12177: (embryonic stage 15, RNA in situ); (embryonic stage 13, RNA in situ); 2 more
- CG1273: (embryonic stage 15, RNA in situ); (embryonic stage 13, RNA in situ); 2 more
- CG12909: (embryonic stage 14, RNA in situ); (embryonic stage 13, RNA in situ); 2 more
- CG13160: (embryonic stage 16, RNA in situ); (embryonic stage 14, RNA in situ); 2 more
- CG13252: (embryonic stage 14, RNA in situ); (embryonic stage 13, RNA in situ); 2 more
- CG1371: (embryonic stage 16, RNA in situ); (embryonic stage 13, RNA in situ); 2 more
- CG13806: (embryonic stage 16, RNA in situ); (embryonic stage 13, RNA in situ); 2 more
- CG14787: (embryonic stage 14, RNA in situ); (embryonic stage 13, RNA in situ); 2 more
- CG14968: (embryonic stage 13, RNA in situ); (embryonic stage 14, RNA in situ); 2 more
- CG1671 (uncharacterized protein): (embryonic stage 14, RNA in situ); (embryonic stage 13, RNA in situ); 2 more
- CG17027: (embryonic stage 14, RNA in situ); (embryonic stage 13, RNA in situ); 2 more
- CG17029: (embryonic stage 15, RNA in situ); (embryonic stage 16, RNA in situ); 2 more
- CG17597: (embryonic stage 14, RNA in situ); (embryonic stage 13, RNA in situ); 2 more
- CG1764: (embryonic stage 16, RNA in situ); (embryonic stage 13, RNA in situ); 2 more
- CG17834: (embryonic stage 16, RNA in situ); (embryonic stage 13, RNA in situ); 2 more
- CG18473 (uncharacterized protein): (embryonic stage 14, RNA in situ); (embryonic stage 13, RNA in situ); 2 more
- CG30269: (embryonic stage 16, RNA in situ); (embryonic stage 15, RNA in situ); 2 more
- CG30373: (embryonic stage 14, RNA in situ); (embryonic stage 16, RNA in situ); 2 more
- CG31098: (embryonic stage 13, RNA in situ); (embryonic stage 15, RNA in situ); 2 more
- CG31272: (embryonic stage 15, RNA in situ); (embryonic stage 16, RNA in situ); 2 more
- CG31381: (embryonic stage 14, RNA in situ); (embryonic stage 16, RNA in situ); 2 more
- CG31663: (embryonic stage 16, RNA in situ); (embryonic stage 15, RNA in situ); 2 more
- CG3168: (embryonic stage 14, RNA in situ); (embryonic stage 16, RNA in situ); 2 more
- CG31808: (embryonic stage 13, RNA in situ); (embryonic stage 15, RNA in situ); 2 more
- CG32026: (embryonic stage 13, RNA in situ); (embryonic stage 14, RNA in situ); 2 more
- CG3224: (embryonic stage 16, RNA in situ); (embryonic stage 14, RNA in situ); 2 more
- CG32409: (embryonic stage 15, RNA in situ); (embryonic stage 13, RNA in situ); 2 more
- CG32473: (embryonic stage 13, RNA in situ); (embryonic stage 14, RNA in situ); 2 more
- CG32500: (embryonic stage 14, RNA in situ); (embryonic stage 16, RNA in situ); 2 more
- CG3285: (embryonic stage 14, RNA in situ); (embryonic stage 16, RNA in situ); 2 more
- CG32857: (embryonic stage 16, RNA in situ); (embryonic stage 14, RNA in situ); 2 more
- CG33080: (embryonic stage 13, RNA in situ); (embryonic stage 14, RNA in situ); 2 more
- CG33158: (embryonic stage 16, RNA in situ); (embryonic stage 15, RNA in situ); 2 more
- CG33281: (embryonic stage 14, RNA in situ); (embryonic stage 13, RNA in situ); 2 more
- CG33502 (uncharacterized protein): (embryonic stage 14, RNA in situ); (embryonic stage 16, RNA in situ); 2 more
- CG33672: (embryonic stage 14, RNA in situ); (embryonic stage 15, RNA in situ); 2 more
- CG3699: (embryonic stage 15, RNA in situ); (embryonic stage 13, RNA in situ); 2 more
- CG42342: (embryonic stage 14, RNA in situ); (embryonic stage 15, RNA in situ); 2 more
- CG44774: (embryonic stage 13, RNA in situ); (embryonic stage 14, RNA in situ); 2 more
- CG4586 (uncharacterized protein): (embryonic stage 13, RNA in situ); (embryonic stage 16, RNA in situ); 2 more
- CG4679 (uncharacterized protein): (embryonic stage 16, RNA in situ); (embryonic stage 13, RNA in situ); 2 more
- CG4752: (embryonic stage 16, RNA in situ); (embryonic stage 13, RNA in situ); 2 more
- CG4951: (embryonic stage 15, RNA in situ); (embryonic stage 13, RNA in situ); 2 more
- CG4972: (embryonic stage 13, RNA in situ); (embryonic stage 14, RNA in situ); 2 more
- CG5504: (embryonic stage 15, RNA in situ); (embryonic stage 14, RNA in situ); 2 more
- CG5819: (embryonic stage 15, RNA in situ); (embryonic stage 14, RNA in situ); 2 more
- CG6028: (embryonic stage 14, RNA in situ); (embryonic stage 16, RNA in situ); 2 more
- CG6178: (embryonic stage 16, RNA in situ); (embryonic stage 13, RNA in situ); 2 more
- CG6337: (embryonic stage 13, RNA in situ); (embryonic stage 16, RNA in situ); 2 more
- CG6345: (embryonic stage 15, RNA in situ); (embryonic stage 14, RNA in situ); 2 more
- CG6465: (embryonic stage 14, RNA in situ); (embryonic stage 13, RNA in situ); 2 more
- CG6726: (embryonic stage 15, RNA in situ); (embryonic stage 13, RNA in situ); 2 more
- CG6738: (embryonic stage 14, RNA in situ); (embryonic stage 13, RNA in situ); 2 more
- CG6763: (embryonic stage 14, RNA in situ); (embryonic stage 13, RNA in situ); 2 more
- CG6847: (embryonic stage 14, RNA in situ); (embryonic stage 16, RNA in situ); 2 more
- CG7215: (embryonic stage 15, RNA in situ); (embryonic stage 13, RNA in situ); 2 more
- CG7702: (embryonic stage 16, RNA in situ); (embryonic stage 15, RNA in situ); 2 more
- CG7841 (uncharacterized protein): (embryonic stage 16, RNA in situ); (embryonic stage 14, RNA in situ); 2 more
- CG7860: (embryonic stage 15, RNA in situ); (embryonic stage 13, RNA in situ); 2 more
- CG7920: (embryonic stage 15, RNA in situ); (embryonic stage 13, RNA in situ); 2 more
- CG7987: (embryonic stage 13, RNA in situ); (embryonic stage 15, RNA in situ); 2 more
- CG8001: (embryonic stage 16, RNA in situ); (embryonic stage 14, RNA in situ); 2 more
- CG8531: (embryonic stage 14, RNA in situ); (embryonic stage 13, RNA in situ); 2 more
- CG8635 (uncharacterized protein): (embryonic stage 14, RNA in situ); (embryonic stage 15, RNA in situ); 2 more
- CG8788: (embryonic stage 14, RNA in situ); (embryonic stage 15, RNA in situ); 2 more
- CG8839: (embryonic stage 13, RNA in situ); (embryonic stage 16, RNA in situ); 2 more
- CG8850: (embryonic stage 15, RNA in situ); (embryonic stage 16, RNA in situ); 2 more
- CG9119: (embryonic stage 16, RNA in situ); (embryonic stage 14, RNA in situ); 2 more
- CG9300: (embryonic stage 13, RNA in situ); (embryonic stage 16, RNA in situ); 2 more
- CG9444: (embryonic stage 15, RNA in situ); (embryonic stage 16, RNA in situ); 2 more
- CG9568: (embryonic stage 13, RNA in situ); (embryonic stage 14, RNA in situ); 2 more
- CG9581: (embryonic stage 15, RNA in situ); (embryonic stage 13, RNA in situ); 2 more
- CG9799: (embryonic stage 14, RNA in situ); (embryonic stage 16, RNA in situ); 2 more
- Chchd2: (embryonic stage 16, RNA in situ); (embryonic stage 15, RNA in situ); 2 more
- Chd64: (embryonic stage 16, RNA in situ); (embryonic stage 15, RNA in situ); 2 more
- chk: (embryonic stage 13, RNA in situ); (embryonic stage 15, RNA in situ); 2 more
- ClC-a: (embryonic stage 14, RNA in situ); (embryonic stage 13, RNA in situ); 2 more
- clu: (embryonic stage 16, RNA in situ); (embryonic stage 15, RNA in situ); 2 more
- cn: (embryonic stage 15, RNA in situ); (embryonic stage 13, RNA in situ); 2 more
- Cndp2: (embryonic stage 16, RNA in situ); (embryonic stage 13, RNA in situ); 2 more
- Cortactin: (embryonic stage 13, RNA in situ); (embryonic stage 16, RNA in situ); 2 more
- COX5B: (embryonic stage 13, RNA in situ); (embryonic stage 16, RNA in situ); 2 more
- Cpr: (embryonic stage 13, RNA in situ); (embryonic stage 16, RNA in situ); 2 more
- ct: (embryonic stage 14, RNA in situ); (embryonic stage 10, immunohistochemistry) PMID:11128986; 17 more
- Cyp6a16: (embryonic stage 14, RNA in situ); (embryonic stage 15, RNA in situ); 2 more
- Cyp6a18: (embryonic stage 15, RNA in situ); (embryonic stage 16, RNA in situ); 2 more
- Cyt-c-p: (embryonic stage 15, RNA in situ); (embryonic stage 13, RNA in situ); 2 more
- Cyt-c1: (embryonic stage 13, RNA in situ); (embryonic stage 16, RNA in situ); 2 more
- Dci: (embryonic stage 15, RNA in situ); (embryonic stage 14, RNA in situ); 2 more
- Dg: (embryonic stage 15, RNA in situ); (embryonic stage 13, RNA in situ); 2 more
- Dgk: (embryonic stage 14, RNA in situ); (embryonic stage 16, RNA in situ); 2 more
- Dgkepsilon: (embryonic stage 15, RNA in situ) PMID:11336805
- Dip-B (Dipeptidase B): (embryonic stage 15, RNA in situ); (embryonic stage 14, RNA in situ); 2 more
- Dld: (embryonic stage 16, RNA in situ); (embryonic stage 15, RNA in situ); 2 more
- dmGlut: (embryonic stage 10, RNA in situ) PMID:18255354
- dnk: (embryonic stage 16, RNA in situ); (embryonic stage 15, RNA in situ); 2 more
- Doc1: (embryonic stage 15, RNA in situ); (embryonic stage 16, RNA in situ); 2 more
- Doc3: (embryonic stage 14, RNA in situ); (embryonic stage 16, RNA in situ); 2 more
- Dok: (embryonic stage 13, immunohistochemistry) PMID:16339186; (embryonic stage 13, RNA in situ) PMID:16339186; 4 more
- Dp: (embryonic stage 13, RNA in situ); (embryonic stage 16, RNA in situ); 2 more
- dpa (disc proliferation abnormal): (embryonic stage 15, RNA in situ); (embryonic stage 14, RNA in situ); 2 more
- Dph5: (embryonic stage 15, RNA in situ); (embryonic stage 14, RNA in situ); 2 more
- drm: (embryonic stage 15, RNA in situ); (embryonic stage 14, RNA in situ); 3 more
- E2f2: (embryonic stage 15, RNA in situ); (embryonic stage 16, RNA in situ); 2 more
- ebi: (embryonic stage 15, RNA in situ); (embryonic stage 14, RNA in situ); 2 more
- ed: (embryonic stage 15, RNA in situ); (embryonic stage 13, RNA in situ); 2 more
- eEF1delta: (embryonic stage 15, RNA in situ); (embryonic stage 16, RNA in situ); 2 more
- Egfrap (EGFR adaptor protein): (embryonic stage 13, RNA in situ); (embryonic stage 14, RNA in situ); 2 more
- Egm: (embryonic stage 13, RNA in situ); (embryonic stage 15, RNA in situ); 2 more
- eIF3j: (embryonic stage 16, RNA in situ); (embryonic stage 15, RNA in situ); 2 more
- Faa: (embryonic stage 16, RNA in situ); (embryonic stage 15, RNA in situ); 2 more
- Fatp3 (Fatty acid transport protein 3): (embryonic stage 13, RNA in situ); (embryonic stage 15, RNA in situ); 2 more
- fkh: (embryonic stage 13, in situ reporter) PMID:26053861; (embryonic stage 14, RNA in situ); 9 more
- fok (fledgling of Klp38B): (embryonic stage 16, RNA in situ); (embryonic stage 13, RNA in situ); 2 more
- Fum1: (embryonic stage 14, RNA in situ); (embryonic stage 16, RNA in situ); 2 more
- Galk: (embryonic stage 13, RNA in situ); (embryonic stage 15, RNA in situ); 2 more
- Galt: (embryonic stage 15, RNA in situ); (embryonic stage 13, RNA in situ); 2 more
- GATAe: (embryonic stage 13, RNA in situ); (embryonic stage 14, RNA in situ); 2 more
- GCS2alpha: (embryonic stage 14, RNA in situ); (embryonic stage 13, RNA in situ); 2 more
- Gdap1: (embryonic stage 15, RNA in situ); (embryonic stage 14, RNA in situ); 2 more
- Gdh: (embryonic stage 13, immunohistochemistry) PMID:10992165; (embryonic stage 16, immunohistochemistry) PMID:10992165; 10 more
- geminin: (embryonic stage 14, RNA in situ); (embryonic stage 13, RNA in situ); 2 more
- Got1: (embryonic stage 15, RNA in situ); (embryonic stage 13, RNA in situ); 2 more
- grim: (embryonic stage 13, immunohistochemistry) PMID:21799264; (embryonic stage 14, immunohistochemistry) PMID:21799264
- GstE12: (embryonic stage 15, RNA in situ); (embryonic stage 14, RNA in situ); 2 more
- GstZ1: (embryonic stage 16, RNA in situ); (embryonic stage 15, RNA in situ); 2 more
- hbs: (embryonic stage 15, in situ reporter) PMID:12814552; (embryonic stage 15, immunohistochemistry) PMID:12814552
- Hibch: (embryonic stage 16, RNA in situ); (embryonic stage 15, RNA in situ); 2 more
- hid: (embryonic stage 13, immunohistochemistry) PMID:21799264; (embryonic stage 14, immunohistochemistry) PMID:21799264
- hoka: (embryonic stage 16, RNA in situ); (embryonic stage 15, RNA in situ); 2 more
- Hsp60A: (embryonic stage 16, RNA in situ); (embryonic stage 15, RNA in situ); 2 more
- hth: (embryonic stage 14, RNA in situ) PMID:9463350; (embryonic stage 13, RNA in situ) PMID:9463350; 9 more
- ifc: (embryonic stage 14, RNA in situ); (embryonic stage 15, RNA in situ); 2 more
- ine: (embryonic stage 13, RNA in situ); (embryonic stage 16, RNA in situ); 2 more
- Inx3: (embryonic stage 14, RNA in situ); (embryonic stage 16, RNA in situ); 2 more
- Kdsr: (embryonic stage 15, RNA in situ); (embryonic stage 16, RNA in situ); 2 more
- kek5: (embryonic stage 14, RNA in situ); (embryonic stage 15, RNA in situ); 2 more
- kmr: (embryonic stage 13, RNA in situ); (embryonic stage 16, RNA in situ); 2 more
- koi: (embryonic stage 16, RNA in situ); (embryonic stage 14, RNA in situ); 2 more
- Kr: (embryonic stage 10, immunohistochemistry) PMID:11128986; (embryonic stage 13, immunohistochemistry) PMID:11128986; 8 more
- l(1)G0004: (embryonic stage 14, RNA in situ); (embryonic stage 16, RNA in situ); 2 more
- La (La autoantigen-like): (embryonic stage 15, RNA in situ); (embryonic stage 16, RNA in situ); 2 more
- Lime (Linking immunity and metabolism): (embryonic stage 13, RNA in situ); (embryonic stage 16, RNA in situ); 2 more
- lncRNA:CR33987: (embryonic stage 13, RNA in situ); (embryonic stage 15, RNA in situ); 2 more
- Lon: (embryonic stage 13, RNA in situ); (embryonic stage 16, RNA in situ); 2 more
- LysRS: (embryonic stage 13, RNA in situ); (embryonic stage 16, RNA in situ); 2 more
- Max: (embryonic stage 15, RNA in situ); (embryonic stage 13, RNA in situ); 2 more
- Mcad: (embryonic stage 14, RNA in situ); (embryonic stage 13, RNA in situ); 2 more
- Mccc2: (embryonic stage 16, RNA in situ); (embryonic stage 14, RNA in situ); 2 more
- mdu: (embryonic stage 15, RNA in situ); (embryonic stage 13, RNA in situ); 2 more
- mesh: (embryonic stage 15, RNA in situ); (embryonic stage 14, RNA in situ); 2 more
- MESR3: (embryonic stage 15, RNA in situ); (embryonic stage 13, RNA in situ); 2 more
- mgl: (embryonic stage 13, RNA in situ); (embryonic stage 15, RNA in situ); 2 more
- Mhcl (Myosin heavy chain-like): (embryonic stage 13, RNA in situ); (embryonic stage 15, RNA in situ); 2 more
- MICAL-like: (embryonic stage 13, RNA in situ); (embryonic stage 14, RNA in situ); 2 more
- Mitofilin: (embryonic stage 16, RNA in situ); (embryonic stage 14, RNA in situ); 2 more
- Mkp3: (embryonic stage 16, RNA in situ); (embryonic stage 13, RNA in situ); 2 more
- mnd: (embryonic stage 16, RNA in situ); (embryonic stage 15, RNA in situ); 2 more
- Mo25: (embryonic stage 13, RNA in situ); (embryonic stage 15, RNA in situ); 2 more
- Moe: (embryonic stage 13, RNA in situ); (embryonic stage 16, RNA in situ); 2 more
- mRpL14: (embryonic stage 14, RNA in situ); (embryonic stage 15, RNA in situ); 2 more
- mRpL19: (embryonic stage 15, RNA in situ); (embryonic stage 14, RNA in situ); 2 more
- mRpL2: (embryonic stage 15, RNA in situ); (embryonic stage 14, RNA in situ); 2 more
- mRpL23: (embryonic stage 14, RNA in situ); (embryonic stage 13, RNA in situ); 2 more
- mRpL24: (embryonic stage 16, RNA in situ); (embryonic stage 14, RNA in situ); 2 more
- mRpL39: (embryonic stage 15, RNA in situ); (embryonic stage 16, RNA in situ); 2 more
- mRpL9: (embryonic stage 15, RNA in situ); (embryonic stage 13, RNA in situ); 2 more
- mRpS26: (embryonic stage 13, RNA in situ); (embryonic stage 16, RNA in situ); 2 more
- mRpS30: (embryonic stage 15, RNA in situ); (embryonic stage 16, RNA in situ); 2 more
- mthl9: (embryonic stage 14, RNA in situ); (embryonic stage 16, RNA in situ); 2 more
- Mulk: (embryonic stage 16, RNA in situ); (embryonic stage 13, RNA in situ); 2 more
- Mur18B: (embryonic stage 15, RNA in situ); (embryonic stage 13, RNA in situ); 2 more
- Mvk: (embryonic stage 14, RNA in situ); (embryonic stage 15, RNA in situ); 2 more
- NaPi-T: (embryonic stage 13, RNA in situ); (embryonic stage 16, RNA in situ); 2 more
- Naprt: (embryonic stage 14, RNA in situ); (embryonic stage 15, RNA in situ); 2 more
- ND-13B: (embryonic stage 15, RNA in situ); (embryonic stage 14, RNA in situ); 2 more
- ND-15: (embryonic stage 15, RNA in situ); (embryonic stage 13, RNA in situ); 2 more
- ND-18: (embryonic stage 15, RNA in situ); (embryonic stage 16, RNA in situ); 2 more
- ND-20: (embryonic stage 15, RNA in situ); (embryonic stage 14, RNA in situ); 2 more
- ND-23: (embryonic stage 15, RNA in situ); (embryonic stage 14, RNA in situ); 2 more
- ND-30: (embryonic stage 15, RNA in situ); (embryonic stage 16, RNA in situ); 2 more
- ND-42: (embryonic stage 14, RNA in situ); (embryonic stage 15, RNA in situ); 2 more
- ND-B14 (NADH dehydrogenase (ubiquinone) B14 subunit): (embryonic stage 13, RNA in situ); (embryonic stage 15, RNA in situ); 2 more
- ND-B22: (embryonic stage 13, RNA in situ); (embryonic stage 16, RNA in situ); 2 more
- ND-PDSW: (embryonic stage 16, RNA in situ); (embryonic stage 14, RNA in situ); 2 more
- Neb-cGP (Neb-cGP): (embryonic stage 16, RNA in situ); (embryonic stage 13, RNA in situ); 2 more
- neo: (embryonic stage 13, RNA in situ); (embryonic stage 14, RNA in situ); 2 more
- Nha2 (Na[+]/H[+] hydrogen antiporter 2): (embryonic stage 13, RNA in situ); (embryonic stage 14, RNA in situ); 2 more
- Nle: (embryonic stage 15, RNA in situ); (embryonic stage 14, RNA in situ); 2 more
- Nmda1: (embryonic stage 15, RNA in situ); (embryonic stage 13, RNA in situ); 2 more
- Noa36: (embryonic stage 15, RNA in situ); (embryonic stage 14, RNA in situ); 2 more
- Noc1: (embryonic stage 15, RNA in situ); (embryonic stage 14, RNA in situ); 2 more
- Noc2: (embryonic stage 15, RNA in situ); (embryonic stage 13, RNA in situ); 2 more
- Noc3: (embryonic stage 15, RNA in situ); (embryonic stage 13, RNA in situ); 2 more
- Ns2: (embryonic stage 15, RNA in situ); (embryonic stage 13, RNA in situ); 2 more
- nst: (embryonic stage 16, RNA in situ); (embryonic stage 15, RNA in situ); 2 more
- numb: (embryonic stage 16, RNA in situ); (embryonic stage 15, RNA in situ); 2 more
- Nup54: (embryonic stage 16, RNA in situ); (embryonic stage 15, RNA in situ); 2 more
- Nxt1 (NTF2-related export protein 1): (embryonic stage 13, RNA in situ); (embryonic stage 15, RNA in situ); 2 more
- Oatp33Eb: (embryonic stage 16, RNA in situ); (embryonic stage 15, RNA in situ); 2 more
- Orc2: (embryonic stage 15, RNA in situ); (embryonic stage 13, RNA in situ); 2 more
- Osbp: (embryonic stage 13, RNA in situ); (embryonic stage 14, RNA in situ); 2 more
- Oseg4 (Outer segment 4): (embryonic stage 14, RNA in situ); (embryonic stage 15, RNA in situ); 2 more
- P32: (embryonic stage 15, RNA in situ); (embryonic stage 16, RNA in situ); 2 more
- Paics: (embryonic stage 16, RNA in situ); (embryonic stage 15, RNA in situ); 2 more
- pbl: (embryonic stage 12, RNA in situ) PMID:23041176
- Pcl: (embryonic stage 14, RNA in situ); (embryonic stage 15, RNA in situ); 2 more
- PCNA (Proliferating cell nuclear antigen): (embryonic stage 13, RNA in situ); (embryonic stage 13, RNA in situ) PMID:23979936; 3 more
- Pde8: (embryonic stage 15, RNA in situ); (embryonic stage 13, RNA in situ); 2 more
- pdgy: (embryonic stage 14, RNA in situ); (embryonic stage 15, RNA in situ); 2 more
- Pdhb: (embryonic stage 16, RNA in situ); (embryonic stage 14, RNA in situ); 2 more
- Pdp1: (embryonic stage 13, immunohistochemistry) PMID:10926776; (embryonic stage 14, RNA in situ) PMID:10926776; 2 more
- Piezo: (embryonic stage 13, RNA in situ); (embryonic stage 15, RNA in situ); 2 more
- Pka-R1: (embryonic stage 16, RNA in situ); (embryonic stage 14, RNA in situ); 2 more
- Pkg21D: (embryonic stage 14, RNA in situ); (embryonic stage 15, RNA in situ); 2 more
- PolD1: (embryonic stage 14, RNA in situ); (embryonic stage 15, RNA in situ); 2 more
- Prat (Phosphoribosylamidotransferase): (embryonic stage 13, RNA in situ); (embryonic stage 14, RNA in situ); 2 more
- Prosalpha6: (embryonic stage 15, RNA in situ); (embryonic stage 13, RNA in situ); 2 more
- Prx5: (embryonic stage 16, RNA in situ); (embryonic stage 14, RNA in situ); 2 more
- ps: (embryonic stage 15, RNA in situ); (embryonic stage 14, RNA in situ); 2 more
- Ptx1: (embryonic stage 15, RNA in situ); (embryonic stage 16, RNA in situ); 2 more
- Pvf1: (embryonic stage 13, RNA in situ); (embryonic stage 15, RNA in situ); 2 more
- Pvf2: (embryonic stage 14, RNA in situ); (embryonic stage 15, RNA in situ); 2 more
- Pvf3: (embryonic stage 16, RNA in situ); (embryonic stage 14, RNA in situ); 2 more
- r-l: (embryonic stage 15, RNA in situ); (embryonic stage 14, RNA in situ); 2 more
- Rab32: (embryonic stage 14, RNA in situ); (embryonic stage 15, RNA in situ); 2 more
- Ran: (embryonic stage 15, RNA in situ); (embryonic stage 13, RNA in situ); 2 more
- Rbp1: (embryonic stage 16, RNA in situ); (embryonic stage 14, RNA in situ); 2 more
- red: (embryonic stage 15, RNA in situ); (embryonic stage 16, RNA in situ); 2 more
- RFeSP: (embryonic stage 15, RNA in situ); (embryonic stage 16, RNA in situ); 2 more
- Rif1: (embryonic stage 13, RNA in situ); (embryonic stage 16, RNA in situ); 2 more
- Rme-8 (Receptor mediated endocytosis 8): (embryonic stage 16, RNA in situ); (embryonic stage 14, RNA in situ); 2 more
- RNaseZ: (embryonic stage 13, in situ reporter) PMID:23867108
- RnrL: (embryonic stage 15, RNA in situ); (embryonic stage 14, RNA in situ); 2 more
- RnrS: (embryonic stage 15, RNA in situ); (embryonic stage 14, RNA in situ); 2 more
- Roe1: (embryonic stage 16, RNA in situ); (embryonic stage 15, RNA in situ); 2 more
- rols: (embryonic stage 15, RNA in situ); (embryonic stage 13, RNA in situ) PMID:16169193; 6 more
- RPA1: (embryonic stage 14, RNA in situ); (embryonic stage 13, RNA in situ); 2 more
- rpr (reaper): (embryonic stage 11, RNA in situ) PMID:11784087; (embryonic stage 10, RNA in situ) PMID:11784087; 3 more
- RpS12: (embryonic stage 14, RNA in situ); (embryonic stage 13, RNA in situ); 2 more
- Rs1: (embryonic stage 15, RNA in situ); (embryonic stage 14, RNA in situ); 2 more
- ry: (embryonic stage 13, RNA in situ); (embryonic stage 15, RNA in situ); 2 more
- Sam-S: (embryonic stage 16, RNA in situ); (embryonic stage 15, RNA in situ); 2 more
- sax: (embryonic stage 13, RNA in situ); (embryonic stage 16, RNA in situ); 2 more
- SCOT: (embryonic stage 16, RNA in situ); (embryonic stage 14, RNA in situ); 2 more
- Scp2: (embryonic stage 15, RNA in situ); (embryonic stage 13, RNA in situ); 2 more
- ScsbetaG: (embryonic stage 13, RNA in situ); (embryonic stage 14, RNA in situ); 2 more
- Sdc: (embryonic stage 14, RNA in situ); (embryonic stage 16, RNA in situ); 2 more
- SdhA (Succinate dehydrogenase, subunit A (flavoprotein)): (embryonic stage 16, RNA in situ); (embryonic stage 15, RNA in situ); 2 more
- SdhC: (embryonic stage 16, RNA in situ); (embryonic stage 13, RNA in situ); 2 more
- Septin2: (embryonic stage 15, RNA in situ); (embryonic stage 13, RNA in situ); 2 more
- Sfmbt: (embryonic stage 14, RNA in situ); (embryonic stage 15, RNA in situ); 2 more
- Shark: (embryonic stage 15, RNA in situ) PMID:10716948; (embryonic stage 14, RNA in situ) PMID:10716948; 2 more
- shg: (embryonic stage 14, RNA in situ); (embryonic stage 16, RNA in situ); 2 more
- Shrm: (embryonic stage 16, RNA in situ); (embryonic stage 14, RNA in situ); 2 more
- Smvt: (embryonic stage 16, RNA in situ); (embryonic stage 13, RNA in situ); 2 more
- sob: (embryonic stage 16, RNA in situ); (embryonic stage 14, RNA in situ); 2 more
- Sod1: (embryonic stage 15, RNA in situ); (embryonic stage 16, RNA in situ); 2 more
- SppL: (embryonic stage 15, RNA in situ); (embryonic stage 13, RNA in situ); 2 more
- SREBP: (embryonic stage 16, RNA in situ); (embryonic stage 15, RNA in situ); 2 more
- Srg2: (embryonic stage 14, RNA in situ); (embryonic stage 16, RNA in situ); 2 more
- Ssk (Snakeskin): (embryonic stage 15, RNA in situ); (embryonic stage 14, RNA in situ); 2 more
- st: (embryonic stage 14, RNA in situ); (embryonic stage 13, RNA in situ); 2 more
- St3: (embryonic stage 14, RNA in situ) PMID:23865965
- Stim: (embryonic stage 13, RNA in situ) PMID:18950512
- Sugb: (embryonic stage 16, RNA in situ); (embryonic stage 14, RNA in situ); 2 more
- SuUR: (embryonic stage 13, RNA in situ); (embryonic stage 15, RNA in situ); 2 more
- Tailor: (embryonic stage 13, RNA in situ); (embryonic stage 16, RNA in situ); 2 more
- Taldo: (embryonic stage 15, RNA in situ); (embryonic stage 14, RNA in situ); 2 more
- tapas: (embryonic stage 14, RNA in situ); (embryonic stage 16, RNA in situ); 2 more
- Taz: (embryonic stage 16, RNA in situ); (embryonic stage 15, RNA in situ); 2 more
- TFAM: (embryonic stage 14, RNA in situ); (embryonic stage 13, RNA in situ); 2 more
- Thor (thor): (embryonic stage 14, RNA in situ); (embryonic stage 13, RNA in situ); 2 more
- timeout: (embryonic stage 14, RNA in situ); (embryonic stage 16, RNA in situ); 2 more
- Tm1: (embryonic stage 14, RNA in situ); (embryonic stage 15, RNA in situ); 2 more
- Tom20: (embryonic stage 16, RNA in situ); (embryonic stage 14, RNA in situ); 2 more
- Tom40 (Translocase of outer membrane 40): (embryonic stage 13, RNA in situ); (embryonic stage 14, RNA in situ); 2 more
- Tom70: (embryonic stage 13, RNA in situ); (embryonic stage 15, RNA in situ); 2 more
- Torsin: (embryonic stage 16, immunohistochemistry) PMID:16967506
- TppII: (embryonic stage 15, RNA in situ); (embryonic stage 14, RNA in situ); 2 more
- Traf-like: (embryonic stage 15, RNA in situ); (embryonic stage 16, RNA in situ); 2 more
- Trpm: (embryonic stage 14, RNA in situ); (embryonic stage 16, RNA in situ); 2 more
- Ts (Thymidylate synthase): (embryonic stage 14, RNA in situ); (embryonic stage 16, RNA in situ); 2 more
- tsh: (embryonic stage 15, in situ reporter) PMID:12814552; (embryonic stage, in situ reporter) PMID:12814552; 1 more
- Tsp42Ee (Tetraspanin 42Ee): (embryonic stage 16, RNA in situ); (embryonic stage 14, RNA in situ); 2 more
- Ttd14 (TRPL translocation defect 14): (embryonic stage 14, RNA in situ); (embryonic stage 16, RNA in situ); 2 more
- twi: (embryonic stage, in situ reporter) PMID:12814552
- Uck: (embryonic stage 14, RNA in situ); (embryonic stage 13, RNA in situ); 2 more
- Unc-115a: (embryonic stage 16, RNA in situ); (embryonic stage 13, RNA in situ); 2 more
- Unc-115b: (embryonic stage 16, RNA in situ); (embryonic stage 14, RNA in situ); 2 more
- UQCR-6.4: (embryonic stage 15, RNA in situ); (embryonic stage 13, RNA in situ); 2 more
- UQCR-C2: (embryonic stage 14, RNA in situ); (embryonic stage 15, RNA in situ); 2 more
- Vha36-1: (embryonic stage 15, RNA in situ); (embryonic stage 13, RNA in situ); 2 more
- Vha44: (embryonic stage 14, RNA in situ); (embryonic stage 16, RNA in situ); 2 more
- Vha55: (embryonic stage 15, RNA in situ); (embryonic stage 13, RNA in situ); 2 more
- Vha68-2: (embryonic stage 16, RNA in situ); (embryonic stage 15, RNA in situ); 2 more
- wcd: (embryonic stage 14, RNA in situ); (embryonic stage 16, RNA in situ); 2 more
- WRNexo: (embryonic stage 13, RNA in situ); (embryonic stage 14, RNA in situ); 2 more
- yem: (embryonic stage 14, RNA in situ); (embryonic stage 15, RNA in situ); 2 more
- yip2: (embryonic stage 14, RNA in situ); (embryonic stage 13, RNA in situ); 2 more
- Zip48C: (embryonic stage 16, RNA in situ); (embryonic stage 14, RNA in situ); 2 more
- ZnT35C: (embryonic stage 13, RNA in situ); (embryonic stage 14, RNA in situ); 2 more

Further genes annotated to more specific terms (21):
Snp, RhoGEF64C, uzip, Doc2, CG42673, CG12268, blot, sgl, dsx-c73A, apt, Delta, Cyp49a1, tio, knrl, CG4702, Cyp6w1, kraken, brk, lqfR, IP3K2, wg
